Organism: Homo sapiens
Source: Harmonizome dataset PFOCR Pathway Figure Associations 2024
Set type: pathway
Association: protein-pathway associations extracted from figures in published literature
Measurement: association by literature curation

Genes (7):
EGF, EGFR, EPHA2, HGF, MTOR, SKI, SON

Gene set: PMC2902748__F1
Hsp90-dependent modulation of proangiogenic signaling pathways in cancer (Pathway Figure Optical Character Recognition, )
Study: PMC2902748
Link: https://pfocr.wikipathways.org/figures/PMC2902748__F1.html
